Disease: Perrault Syndrome 1
Species: Rattus norvegicus
Database: Rat Genome Database disease ontology annotations
Identifier: DOID:9003326
Synonyms: deficiency of 17-beta-hydroxysteroid dehydrogenase 4; gonadal dysgenesis XX type deafness; gonadal dysgenesis, XX type, with deafness; ovarian dysgenesis with sensorineural deafness; PRLTS1
Parent terms: is a Perrault syndrome; is a sensorineural hearing loss; is a 46 XX gonadal dysgenesis
Evidence codes: ISO sequence orthology

Genes annotated directly (7):
- Clpp (caseinolytic mitochondrial matrix peptidase proteolytic subunit): ISO from ClinVar PMID:30311386
- Dap3 (death associated protein 3): ISO from ClinVar
- Fbn1 (fibrillin 1): ISO from ClinVar PMID:25741868
- Fshr (follicle stimulating hormone receptor): ISO from ClinVar PMID:28492532
- Gpn2 (GPN-loop GTPase 2): ISO from ClinVar
- Hsd17b4 (hydroxysteroid (17-beta) dehydrogenase 4): ISO from OMIM; ISO from ClinVar PMID:10400999; ISO from CTD PMID:25526675
- Mrpl49 (mitochondrial ribosomal protein L49): ISO from ClinVar PMID:25741868
